# piga

Organism: Homo sapiens
Source: Harmonizome dataset GeneRIF Biological Term Annotations
Set type: biological term
Association: gene-biological term associations from literature-supported statements describing functions of genes
Measurement: association by literature curation

phosphatidylinositol glycan anchor biosynthesis, class A. This gene encodes a protein required for synthesis of N-acetylglucosaminyl phosphatidylinositol (GlcNAc-PI), the first intermediate in the biosynthetic pathway of GPI anchor. The GPI anchor is a glycolipid found on many blood cells and which serves to anchor proteins to the cell surface. Paroxysmal nocturnal hemoglobinuria, an acquired hematologic disorder, has been shown to result from mutations in this gene. Alternate splice variants have been characterized. A related pseudogene is located on chromosome 12. [provided by RefSeq, Jun 2010] (NCBI Entrez Gene Database, 5277)

Genes (3):
AGTR1, AGTR2, PIGA
